Organism: Arabidopsis thaliana
Source: Gene Ontology annotations
Aspect: molecular function
Evidence codes: IDA direct assay

Genes annotated directly (1):
- AT3G15380: enables, IDA PMID:25008948

GO term: choline transmembrane transporter activity
Enables the transfer of choline from one side of a membrane to the other. Choline (2-hydroxyethyltrimethylammonium) is an amino alcohol that occurs widely in living organisms as a constituent of certain types of phospholipids and in the neurotransmitter acetylcholine.
Identifier: GO:0015220
Synonyms: choline permease activity
Parent terms: is a transmembrane transporter activity
